Organism: Xenopus laevis
Source: Gene Ontology annotations
Aspect: biological process
Evidence codes: IEA electronic annotation

Genes annotated directly (1):
- cep192.L (centrosomal protein 192kDa L homeolog): acts upstream of or within, IEA

GO term: centrosome-templated microtubule nucleation
The 'de novo' formation of a microtubule, in which tubulin heterodimers form metastable oligomeric aggregates from the centrosome.
Identifier: GO:0090222
Parent terms: is a microtubule nucleation by microtubule organizing center
